trace-amine receptor activity
Danio rerio, Gene Ontology annotations

Combining with a trace amine to initiate a change in cell activity. Trace amines are biogenic amines that are synthesized from aromatic amino acids and are substrates for monoamine oxidase, and are therefore detectable only at trace levels in mammals.

Identifier: GO:0001594
Parent terms: is a G protein-coupled amine receptor activity
Aspect: molecular function
Evidence codes: IBA biological aspect of ancestor; IDA direct assay; IEA electronic annotation

Genes annotated directly (7):
- taar10 (trace amine-associated receptor 10): enables, IEA
- taar14d (trace amine associated receptor 14d): enables, IDA PMID:26519734; IBA
- taar16f (trace amine associated receptor 16f): enables, IDA PMID:26519734
- taar12i (trace amine associated receptor 12i): enables, IDA PMID:26519734; IEA
- taar1b (trace amine associated receptor 1b): enables, IEA
- taar10b (trace amine-associated receptor 10b): enables, IDA PMID:26519734; IEA; IBA
- taar12m (trace amine associated receptor 12m): enables, IEA

Genes annotated directly: enables, IBA (26):
- si:ch211-139n6.11 (si:ch211-139n6.11)
- si:ch211-238p8.31 (si:ch211-238p8.31)
- si:ch211-238p8.35 (si:ch211-238p8.35)
- taar14b (trace amine associated receptor 14b)
- taar14e (trace amine associated receptor 14e)
- taar14f (trace amine associated receptor 14f)
- taar14g (trace amine associated receptor 14g)
- taar14h (trace amine associated receptor 14h)
- taar14j (trace amine associated receptor 14j)
- taar14l (trace amine associated receptor 14l)
- taar15 (trace amine associated receptor 15)
- taar16g (trace amine associated receptor 16g)
- taar19a (trace amine associated receptor 19a)
- taar19b (trace amine associated receptor 19b)
- taar19d (trace amine associated receptor 19d)
- taar19h (trace amine associated receptor 19h)
- taar19j (trace amine associated receptor 19j)
- taar19l (trace amine associated receptor 19l)
- taar19m (trace amine associated receptor 19m)
- taar19o (trace amine associated receptor 19o)
- taar19p (trace amine associated receptor 19p)
- taar19r (trace amine associated receptor 19r)
- taar19u (trace amine associated receptor 19u)
- taar20b (trace amine associated receptor 20b)
- taar20c1 (trace amine associated receptor 20c1)
- taar20q (trace amine associated receptor 20q)

Genes annotated directly: enables, IEA; IBA (12):
- taar10a (trace amine-associated receptor 10a)
- taar12g (trace amine associated receptor 12g)
- taar12h (trace amine associated receptor 12h)
- taar12j (trace amine associated receptor 12j)
- taar10c (trace amine-associated receptor 10c)
- taar13c (trace amine associated receptor 13c)
- taar12c (trace amine associated receptor 12c)
- taar19q (trace amine associated receptor 19q)
- taar13b (trace amine associated receptor 13b)
- taar12a (trace amine associated receptor 12a)
- taar10d (trace amine-associated receptor 10d)
- taar12e (trace amine associated receptor 12e)
